microRNA set: PLCXD1
Species: Homo sapiens
Database: miEAA, miRTarBase mature

microRNAs (53):
- hsa-let-7e-5p
- hsa-miR-1247-3p
- hsa-miR-1277-5p
- hsa-miR-1827
- hsa-miR-190a-3p
- hsa-miR-1910-3p
- hsa-miR-216a-5p
- hsa-miR-216b-3p
- hsa-miR-2467-3p
- hsa-miR-296-3p
- hsa-miR-3160-3p
- hsa-miR-329-3p
- hsa-miR-34b-3p
- hsa-miR-3612
- hsa-miR-3613-3p
- hsa-miR-3614-5p
- hsa-miR-362-3p
- hsa-miR-371b-5p
- hsa-miR-373-5p
- hsa-miR-377-5p
- hsa-miR-3941
- hsa-miR-4257
- hsa-miR-4268
- hsa-miR-4487
- hsa-miR-455-3p
- hsa-miR-4643
- hsa-miR-466
- hsa-miR-4768-3p
- hsa-miR-4789-3p
- hsa-miR-4789-5p
- hsa-miR-485-5p
- hsa-miR-5011-5p
- hsa-miR-558
- hsa-miR-568
- hsa-miR-603
- hsa-miR-6086
- hsa-miR-616-5p
- hsa-miR-6499-3p
- hsa-miR-650
- hsa-miR-6500-3p
- hsa-miR-6511a-5p
- hsa-miR-6516-5p
- hsa-miR-6736-3p
- hsa-miR-6746-5p
- hsa-miR-6771-5p
- hsa-miR-6787-3p
- hsa-miR-6807-5p
- hsa-miR-6808-5p
- hsa-miR-6884-5p
- hsa-miR-6893-5p
- hsa-miR-8485
- hsa-miR-940
- hsa-miR-98-5p
